BL1860 (TRIP6)
Homo sapiens, Harmonizome dataset NURSA Protein Complexes

Set type: protein complex
Association: protein-protein complex associations by identification of protein in complex recovered using IP-MS
Measurement: protein complex by immuno-precipitation followed by mass spectrometry

Genes (105):
- ABL2 (ABL proto-oncogene 2, non-receptor tyrosine kinase)
- ACTBL2 (actin beta like 2)
- ACTG1 (actin gamma 1)
- ACTL6A (actin like 6A)
- AHNAK (AHNAK nucleoprotein)
- AIP (AHR interacting HSP90 co-chaperone)
- ARHGEF2 (Rho/Rac guanine nucleotide exchange factor 2)
- CCT2 (chaperonin containing TCP1 subunit 2)
- CCT5 (chaperonin containing TCP1 subunit 5)
- CKAP5 (cytoskeleton associated protein 5)
- CLASP1 (cytoplasmic linker associated protein 1)
- CLASP2 (cytoplasmic linker associated protein 2)
- CNOT1 (CCR4-NOT transcription complex subunit 1)
- CNOT2 (CCR4-NOT transcription complex subunit 2)
- COPZ1 (coat protein complex I subunit zeta 1)
- CTNND1 (catenin delta 1)
- CTTN (cortactin)
- DDX17 (DEAD-box helicase 17)
- DDX5 (DEAD-box helicase 5)
- DNAJA1 (DnaJ heat shock protein family (Hsp40) member A1)
- DSG1 (desmoglein 1)
- DSP (desmoplakin)
- EEF1A1 (eukaryotic translation elongation factor 1 alpha 1)
- EIF4A2 (eukaryotic translation initiation factor 4A2)
- ELAVL1 (ELAV like RNA binding protein 1)
- ELF1 (E74 like ETS transcription factor 1)
- EPS8L2 (EPS8 signaling adaptor L2)
- FLG (filaggrin)
- FOXP1 (forkhead box P1)
- GRB10 (growth factor receptor bound protein 10)
- GTF2I (general transcription factor IIi)
- H2AC25 (H2A clustered histone 25)
- H2BC21 (H2B clustered histone 21)
- HCFC1 (host cell factor C1)
- HNRNPA1 (heterogeneous nuclear ribonucleoprotein A1)
- HNRNPK (heterogeneous nuclear ribonucleoprotein K)
- HNRNPM (heterogeneous nuclear ribonucleoprotein M)
- HNRNPU (heterogeneous nuclear ribonucleoprotein U)
- HRNR (hornerin)
- HSF1 (heat shock transcription factor 1)
- HSP90AB1 (heat shock protein 90 alpha family class B member 1)
- HSP90B1 (heat shock protein 90 beta family member 1)
- HSPA1B (heat shock protein family A (Hsp70) member 1B)
- HSPA1L (heat shock protein family A (Hsp70) member 1 like)
- HSPA5 (heat shock protein family A (Hsp70) member 5)
- HSPA8 (heat shock protein family A (Hsp70) member 8)
- HSPA9 (heat shock protein family A (Hsp70) member 9)
- HSPB1 (heat shock protein family B (small) member 1)
- ILF3 (interleukin enhancer binding factor 3)
- INTS1 (integrator complex subunit 1)
- KHDRBS1 (KH RNA binding domain containing, signal transduction associated 1)
- KIFC1 (kinesin family member C1)
- KPNB1 (karyopherin subunit beta 1)
- LMNA (lamin A/C)
- MAP2K7 (mitogen-activated protein kinase kinase 7)
- NELFA (negative elongation factor complex member A)
- NONO (non-POU domain containing octamer binding)
- NUMA1 (nuclear mitotic apparatus protein 1)
- PATL1 (PAT1 homolog 1, processing body mRNA decay factor)
- PCBP1 (poly(rC) binding protein 1)
- PCBP2 (poly(rC) binding protein 2)
- PCBP3 (poly(rC) binding protein 3)
- PDXDC1 (pyridoxal dependent decarboxylase domain containing 1)
- POU2F1 (POU class 2 homeobox 1)
- POU2F3 (POU class 2 homeobox 3)
- PRDX1 (peroxiredoxin 1)
- PUF60 (poly(U) binding splicing factor 60)
- QKI (QKI, KH domain containing RNA binding)
- RAB7A (RAB7A, member RAS oncogene family)
- RACGAP1 (Rac GTPase activating protein 1)
- RAD50 (RAD50 double strand break repair protein)
- RBMXL1 (RBMX like 1)
- RFX5 (regulatory factor X5)
- RIF1 (replication timing regulatory factor 1)
- RPLP2 (ribosomal protein lateral stalk subunit P2)
- RPS3 (ribosomal protein S3)
- RRM2 (ribonucleotide reductase regulatory subunit M2)
- RUVBL1 (RuvB like AAA ATPase 1)
- RXRB (retinoid X receptor beta)
- SLTM (SAFB like transcription modulator)
- SMARCA4 (SWI/SNF related BAF chromatin remodeling complex subunit ATPase 4)
- SMARCC2 (SWI/SNF related BAF chromatin remodeling complex subunit C2)
- SMC1A (structural maintenance of chromosomes 1A)
- SMC3 (structural maintenance of chromosomes 3)
- SYMPK (symplekin scaffold protein)
- TAGLN3 (transgelin 3)
- TCOF1 (treacle ribosome biogenesis factor 1)
- TOP2A (DNA topoisomerase II alpha)
- TP53BP1 (tumor protein p53 binding protein 1)
- TPR (translocated promoter region, nuclear basket protein)
- TRIP13 (thyroid hormone receptor interactor 13)
- TRIP6 (thyroid hormone receptor interactor 6)
- TUBA1C (tubulin alpha 1c)
- TUBA4A (tubulin alpha 4a)
- TUBB (tubulin beta class I)
- TUBB2B (tubulin beta 2B class IIb)
- TUBB3 (tubulin beta 3 class III)
- TUBB4B (tubulin beta 4B class IVb)
- TUBB6 (tubulin beta 6 class V)
- UBAP2L (ubiquitin associated protein 2 like)
- UIMC1 (ubiquitin interaction motif containing 1)
- VIM (vimentin)
- VPS52 (VPS52 subunit of GARP complex)
- WASF2 (WASP family member 2)
- WIZ (WIZ zinc finger)
